Set: Histone
Species: Caenorhabditis elegans
Database: WormEnrichr library Pfam Domains 2019
Set type: genes whose proteins contain a domain or belong to a family

Genes (54):
- cpar-1 (Histone H3-like centromeric protein cpar-1)
- hcp-3 (Histone H3-like centromeric protein hcp-3)
- his-11 (Histone H2B 1)
- his-12 (Histone H2A)
- his-13 (Histone H3)
- his-15 (Histone H2B 1)
- his-16 (Histone H2A)
- his-17 (Histone H3)
- his-19 (Histone H2A)
- his-2 (Histone H3)
- his-20 (Histone H2B 2)
- his-21 (Histone H2A)
- his-22 (Histone H2B 2)
- his-25 (Histone H3)
- his-27 (Histone H3)
- his-29 (Histone H2B 1)
- his-3 (Histone H2A)
- his-30 (Histone H2A)
- his-32 (Histone H3)
- his-33 (Histone H2A)
- his-34 (Histone H2B 1)
- his-4 (Histone H2B 2)
- his-41 (putative histone H2B 3)
- his-42 (Histone H3)
- his-43 (Histone H2A)
- his-44 (Histone H2B 1)
- his-45 (Histone H3)
- his-47 (Histone H2A)
- his-48 (putative histone H2B 4)
- his-49 (Histone H3)
- his-51 (Histone H2A)
- his-52 (Histone H2B 2)
- his-53 (Histone H2A)
- his-54 (Histone H2B 2)
- his-55 (Histone H3)
- his-57 (Histone H2A)
- his-58 (putative histone H2B 4)
- his-59 (Histone H3)
- his-6 (Histone H3)
- his-61 (Histone H2A)
- his-62 (putative histone H2B 4)
- his-63 (Histone H3)
- his-65 (Histone H2A)
- his-66 (putative histone H2B 4)
- his-68 (Histone H2A)
- his-69 (Putative histone H3.3-like type 3)
- his-7 (Histone H2A)
- his-70 (Histone H3.3-like type 1)
- his-71 (Histone H3.3 type 1)
- his-72 (Histone H3.3 type 2)
- his-74 (Histone H3.3-like type 2)
- his-8 (Histone H2B 2)
- his-9 (Histone H3)
- htz-1 (Histone H2A.V)
